microRNA set: NONMMUG019809
Species: Mus musculus
Database: miEAA, NPInter mature

microRNAs (3):
mmu-miR-6370, mmu-miR-1192, mmu-miR-495-3p
